Gene list: Skin Neoplasms
Species: Homo sapiens
Database: Harmonizome dataset CTD Gene-Disease Associations
Link: http://ctdbase.org/detail.go?type=disease&acc=MESH:D012878
Set type: disease
Association: gene-disease associations by manual literature curation
Measurement: association by literature curation

Genes (3247):
PTCH1, ODC1, XRCC3, TYR, RELA, IL1A, SOD2, ERCC2, AQP3, CEBPA, NPPA, KRT1, KRT10, HCAR3, HCAR2, ASIP, MMP9, POT1, HRAS, CSNK2B, FLT1, TP53, CSNK2A2, CSNK2A1, SP1,
XPA, PTGS2, SMO, IVL, TGFBR1, TGFB1, GYPA, HIF1A, GJB2, GJB5, CASP8, AKT1, PPARD, NFE2L2, GJA1, LORICRIN, ERBB4, CASP10, GLI2, IGF1R, PTK2B, CSF3, CDKN1A, CCND1, PCNA,
IL6, BCL2, TNF, CASP3, JUN, CAT, MYC, BAX, PARP1, CYP1A1, CASP9, GADD45A, NFKB1, IGF1, CCNB1, IL1B, FOS, NQO1, CYP1B1, EGFR, NFKBIA, MAPK1, E2F1, CDK4, MAPK3,
CYP1A2, VEGFA, GSR, MAPK8, FAS, BCL2L1, CCL2, CDK1, CXCL8, GSTP1, MMP2, HMOX1, BIRC5, RB1, CCNA2, CDKN2A, H2AX, GSK3B, MAPK14, CTNNB1, DDIT3, EGR1, PPARG, CEBPB, ABCC1,
APAF1, TNFSF10, IER3, STAT3, BAK1, IFNG, CDKN1B, MDM2, CYP2E1, CDK2, SOD1, ATF3, KRAS, ICAM1, MCL1, GSTM1, MKI67, SLC2A1, GSTA4, G6PD, VCAM1, TERT, ID2, DNMT1, BID,
MAPK9, AHR, NR3C1, DUSP1, HSPA5, CXCL1, BAD, SERPINB2, HMGCS1, MGMT, RAF1, TNC, IGFBP3, FASLG, CYCS, ESR1, GCLC, COL1A2, TNFRSF10B, UBE2C, COL1A1, HSPB1, CDKN1C, TOP2A, SMAD3,
ERBB2, CHEK1, CYP3A4, GPX1, BIRC2, LDLR, CD14, RRM2, IL10, FOSL1, ALB, INSIG1, BRCA1, CXCL2, NOS2, TGFBR2, CDC25C, GDF15, CXCR4, GPX2, CCNE1, BBC3, MAP2K6, CREB1, MT2A,
BTG2, HSPD1, SCD, HPRT1, XIAP, HMGCR, PRKCA, NOS3, CCNB2, IL2, S100A4, IL12B, CSF2, ABCG2, CXCL12, FASN, MMP1, G0S2, CDH1, JUNB, REL, PRKCE, IKBKB, HSPE1, FGF2,
CCL5, EGF, ID3, INHBA, TFRC, CDKN2C, MTOR, ABCB1, KEAP1, CD44, IRS1, EDN1, AR, SQSTM1, CCN2, HSPA1B, CCL20, EIF4EBP1, XRCC1, CALR, TLR4, STAT1, CASP6, NAMPT, CCND2,
CENPA, RRM2B, THBS1, IL4, WNT5A, BIRC3, ATF4, ERN1, ABCC2, TNFRSF1A, PMAIP1, CASP12, GSTT1, FN1, SPP1, ID1, TIMP1, NRF1, MPO, TIMP2, UCP2, CFLAR, NGF, MAP2K1, RPS6KB1,
CASP7, MAD2L1, UGT1A1, IGFBP5, BDNF, S100A9, PRKCD, CREBBP, ME1, CDK6, HSP90B1, ACTA2, CASP2, TFAM, HSPA9, CRYAB, MAFF, BNIP3, MMP13, TNFAIP3, RAD51, STMN1, IL12A, ITGB1, SKP2,
CDC20, IGFBP1, AURKA, EIF2S1, TGFA, CAV1, PTTG1, DAPK1, CCNE2, SLC16A1, MMP3, DCN, APP, GSTA1, HSPA8, CXCL10, MGST1, PDK4, DHRS3, SFPQ, GAPDH, SNAI1, TNFRSF19, PTGS1, IGFBP2,
NEDD9, PIK3R1, RIPK2, CCL3, XDH, VIM, HBEGF, TYMS, RSAD2, HDAC1, AREG, WEE1, NR4A1, BECN1, SGK1, HSD11B1, PDGFB, ATP2A2, ERCC1, FOXO1, GCLM, TFPI2, DUSP10, MAP3K1, CENPF,
TXNRD1, RXRA, PLAUR, MMP7, SOX9, FYN, TIMP3, PKM, S100A8, DDB2, PTK2, ARNT, EIF2AK3, ATM, RBL1, MAP1LC3B, GPX4, AURKB, TH, CCNG1, CALM1, MYLK, CLDN1, LPL, SERPINE1,
GJA4, NUSAP1, SERPINH1, KLF10, ESR2, CASP4, BUB1, FKBP5, ITGAV, VCAN, CCN1, PRKAA1, SRXN1, BMP4, NEK2, SLC7A5, MAP3K5, CDH11, PTEN, SQLE, ABCC3, PPP1R15A, COL3A1, SLC3A2, CLDN4,
CDKN2B, SLC2A4, LOX, LBP, SPARC, KIF20A, UNG, VDR, SOCS3, DBI, SPAG5, SNAI2, PCK1, SMAD2, KDR, F3, ELK1, NR1I2, LIF, KLF4, GSN, LDHA, PPARGC1A, KIF2C, SELENOP,
NDC80, CTSB, GSTM3, BNIP3L, NOX4, SRC, MAP2K4, MCM2, GPT, PDIA6, CYBA, HSPA1A, ATF6, GGT1, JAK2, RFC3, EEF2, CDC25A, HSPA2, ACACA, POR, ACTN1, MAP2K2, SLC7A11, CKS2,
SLC2A3, TK1, HSP90AA1, H2BC5, EEF1A1, GSTO1, MCM3, PDIA3, ITGAM, IGF2, DAB2, CTSL, OAT, MCM4, APOE, BMI1, PDK1, CASP1, H3-4, EIF4A2, FOXO3, PLAU, DHFR, HDAC2, GSTA2,
EDNRB, GPX3, MCM5, IRF1, F2, IVNS1ABP, CKM, PRNP, TNFAIP6, ETS1, EPHX1, CALD1, KIF15, IFITM1, SREBF1, ALOX5, GLS, PLK1, CCNG2, NCF1, RPS6, PPARA, PIR, PRC1, KIF23,
NFATC1, DIABLO, ALDH1A1, EIF5, PON2, ADIPOQ, GBP2, ENO1, XBP1, ERRFI1, TNFSF11, RUNX2, LITAF, TUBB, IER2, TMEM97, IL7, CCR2, LCN2, GSTM2, GPAM, EFNA1, VAV3, PCOLCE, TRAF1,
GATA2, DOCK4, ACTB, UGT1A6, TIPARP, ARG2, ITPR1, EFNB2, EMP1, RAD50, MSMO1, CCPG1, PRKCH, PGR, NFKBIB, HK2, STC2, MCM6, TNFSF9, CD69, ANXA5, MT1X, VEGFC, EIF4E, COL5A1,
MVP, TGM2, CD55, CD36, INSR, ST3GAL1, MFGE8, SLC25A20, TXN, FOSL2, CYB5A, BCL3, SERPINE2, CXCL14, BCL2A1, ANGPTL4, IRS2, COL4A1, GATA3, TAGLN, KRT8, TXN2, COL6A1, CP, FGFBP1,
CDCA7, ANXA1, CCND3, NFIL3, SORD, CENPE, UGT1A9, GRN, GFAP, AGR2, LIG1, RRAD, NCF2, CSF1, CHEK2, TRIB1, PDCD4, UCHL1, TGFB2, MSI2, JAK1, PRDX2, BRCA2, CDCA3, TTK,
TP53I3, RAC2, SLC25A10, MAOA, KLF6, FST, MT1A, BUB1B, PIM1, CNN1, FEN1, FADD, JUND, SIRT1, CCL4, CRYZ, PTX3, SERPINB8, RCN1, SLC27A2, MCM7, IRF7, ACOX2, SMC4, MPHOSPH6,
TGFB3, TRAF3, GOLGA4, E2F8, RBL2, E2F2, ZBTB16, ITGA6, KLF2, KPNA2, RGS2, RGS5, MELK, INS, UGT1A10, PRKCB, HES1, HMGB2, BHLHE40, CD59, CCNF, NQO2, MSH6, PLXNA2, ORM1,
TSC22D3, NFKB2, PRKDC, IFIT1, HSD11B2, TPH1, TNFRSF1B, ALDOA, RARA, FUBP1, RAD54L, PRKD1, EREG, TNNT2, EIF2A, DDIT4, RELB, FBXO32, IFRD1, DNAJB9, FABP4, CYBB, RAC1, CFTR, SH3KBP1,
EEF1A2, PCF11, TNFSF4, SPRY4, PKP2, PTPRG, ROCK1, SFRP2, SMAD1, MT1E, NUF2, NME1, PRDX6, LGALS1, CTSD, DUSP6, UHRF1, PLAT, SLC1A1, BAG1, PSRC1, SLC19A2, PPP1CB, SLC40A1, PRDX1,
PKMYT1, ADAMTS1, AIFM1, ABCD3, OSMR, CDH2, LEP, ASNS, ITGAL, RECK, LRRFIP1, NFE2L1, GBP1, AGT, CKS1B, AHRR, SLC39A8, ATR, PTHLH, IGFBP4, TMPO, CD68, ALDOC, LEO1, TXNIP,
FZD1, RPL27A, BMAL1, NRG1, IL3, ABL1, GPNMB, PLPP3, SLC20A1, ITGA2, TFAP2A, GPSM2, KLK3, FOSB, PGD, IL1R2, CTH, DLGAP5, AGO2, DHRS2, CLDN7, SOD3, ALAD, IL24, MAPK10,
TNFRSF9, PML, MYBL2, HNRNPA2B1, NDUFA13, PBX2, KDM4B, SLC30A1, HADH, DLG1, CORO1A, TBL1XR1, IL1R1, ECH1, GPD2, SRI, RGS1, IKBKG, POLE2, ATF5, PGAM1, SELE, ALDH3A1, RARB, PDGFA,
G6PC1, ADIPOR2, NUPR1, RFC5, ETV5, CDK5, PLD1, PPP1R3C, IDH2, ECT2, ECI1, PIK3CA, CYP2C9, EFNA4, DMXL2, LAMB1, CHI3L1, KRT7, NIBAN1, MAP3K6, LGALS3, EGR3, EZH2, LAMC2, MFN1,
COL2A1, NFE2L3, VLDLR, EIF4G1, KPNB1, GSTA3, HGF, CXCL5, MEF2C, HELLS, LPCAT1, SLCO2A1, CDC27, PDLIM5, MYOG, GHR, CDC25B, TAP1, CCNA1, MTHFD2, RND3, PLA2G4A, OGG1, RAMP1, GLUL,
CPT1A, SLBP, NRIP1, EPAS1, HNRNPM, TPD52L1, CKB, FOXM1, KITLG, EPO, CFD, FBN1, CHAT, RPS6KA1, KIF20B, CYP19A1, ANXA2, AHSP, SESN1, ADM, FHIT, MDK, RUNX1T1, TNFAIP2, POLD1,
NAT1, CTSS, PDGFRA, ACTG1, CFL1, ITGA4, TNFRSF21, GRB10, ACKR3, CAPG, PLK4, ELF3, KNTC1, MYL1, CYP7A1, MIB1, SAT1, NRP1, FTH1, AKR1C1, GTSE1, GRB2, STIP1, FBP1, UGCG,
GAL, BCL2L11, CLU, OAS1, ZYX, DLK1, ACSL1, LMNB1, ASS1, GSS, CKAP2, NOLC1, PRKAA2, FBLN1, IRAK1, SRM, CD86, RAN, HERPUD1, SLC25A11, GOT1, WARS1, TFDP1, ACTG2, EXOSC2,
ACOT7, CDC7, FAM107B, IL13, PLA2G2A, KLF5, DNAJB1, ABCC4, DFFA, NUCB2, MME, C1S, AKT2, CD9, ECM1, RABGAP1L, F11R, ITGB2, FGFR1, STAMBPL1, AMHR2, HAMP, ABCC5, LPAR1, NCAPG,
HMGA2, MLH1, FMO5, H4C3, PDCD5, PSIP1, SRSF3, TYROBP, IL1RN, ACADVL, TGM1, EPRS1, EZR, IL33R, AKR1A1, GSTZ1, STAT6, BMP2, NBL1, SEMA3C, LDHB, FDFT1, SYNCRIP, KRT17, TPX2,
SLC2A2, PDSS1, TRAM1, LRP8, CBX5, ATAD2, PRF1, ABCA1, PPBP, STK17B, PHGDH, IDH1, DNMT3A, H1-2, MXD1, MAP2K3, BMP6, GADD45G, MARCKS, PMP22, VDAC1, RHOU, LGALS8, EIF4G2, DICER1,
TMT1A, HSPA1L, LTB, TSPAN5, CD38, CX3CL1, NPM1, LTF, ATP7A, XRCC5, CEBPG, EIF5A, FANCI, GAP43, CXCL9, PTGES, CSF1R, PHLDA2, TRIM22, LMO4, MCM10, GCNT2, CALU, UQCRC1, PDGFRB,
MYH7, CRP, YWHAE, MAT2A, SPC25, TULP4, PKNOX2, IFT20, MAPT, TPI1, CALM2, PDX1, BASP1, PLA1A, H2BC21, EIF1, ARHGDIB, MT-CO2, SLC25A1, HSPB7, RPLP1, LTBP2, BMPR1A, ATP2B1, PHB1,
SLC11A2, OLR1, DUT, ANKRD37, KAT2B, TTC3, TNFRSF10A, CDKN3, RASA3, ZFHX3, CCAR1, MALT1, SACK1D, TIMM23, DLL4, TF, SCARB1, AQP4, DUSP4, H19, FSTL1, PCDH7, ENC1, RGS16, POU5F1,
FADS2, USP9X, MYO10, TIAM1, CTNNA1, SHMT1, AMACR, ITGA5, PPP3CA, ZWINT, CD40LG, RACGAP1, EPHX2, POC1A, CDH13, RAD51AP1, CEP55, WSB1, FANCD2, CNN3, ASPM, PTN, BLM, BGN, BTG1,
KRT18, FILIP1L, E2F5, CYP2D6, AKR1B10, EPOR, ERCC5, MED1, GFRA1, PIGA, CHUK, ATF2, COL18A1, MYCN, BMP7, LTA, GATA4, EBF1, FGD4, ELF1, NNAT, SNAPC1, ALDH2, CSGALNACT1, ACHE,
MB, USP18, GADD45B, TMSB4X, SAA3P, MX2, UMPS, NPPB, SPRY2, GLRX, PTPN1, KIF11, PTGR1, B2M, UGT1A8, LYZ, RRM1, ITGB6, UBC, CBR3, HMMR, PHEX, TNFAIP8, ESPL1, IFIT2,
GINS2, PITPNC1, LIMCH1, TCF12, NPL, H2BC4, H2BC9, CCN4, HSPB8, CXCL3, KRT6A, TMX4, GOLIM4, PRR16, OGT, CCL22, P2RY2, ATG5, XPO1, TSHZ1, IFI6, FAM107A, MAPK7, PEA15, DES,
ZFP36, LAMB3, P4HA1, SMAD7, PFKFB3, CPD, SIRT2, NAV1, SHROOM3, MT1G, NR2F1, DLD, ASF1B, RBBP4, TSC22D1, PECAM1, PLCB1, F2R, HMGB1, PRLR, HSD3B1, SPHK1, TOP1, PROCR, EEF1G,
PIK3CD, CARHSP1, COX6A1, HHIP, TMEM158, TAF1D, NUDT4, ACP3, MEX3B, MYH11, RBMS1, AQP1, HSD17B2, DNA2, PDCD10, CHD9, REG3G, NR4A2, HAL, COMT, ABLIM1, KCTD12, TANK, GMFB, ADAMTS5,
ARHGAP18, KRT5, CRABP2, RPS6KA3, NDRG1, TPM1, IL11, EP300, TEAD4, HOXD1, ZKSCAN1, POLR1H, VRK1, PDZD2, CCDC88A, PLEK, TNFSF13B, TAF15, TSLP, GDNF, DUSP14, CRY1, SLC67A1, CYP26B1, ELN,
CIDEA, TSC2, UBE2T, ANGPT1, SNCA, KIT, HDDC2, EGR2, LHB, GEM, OGDH, HAS2, S100P, ADD3, COX6A2, RPL5, BSCL2, RPA1, KRT15, NOP56, C1R, CSE1L, PPM1B, CCL7, KDSR,
HLA-E, EXOC6, GFPT2, RNF213, KIFAP3, PTPN11, HSD17B7, SLC8A1, SLC39A14, SLC6A6, TEK, SLC25A4, NFIX, MAP4, EFHD1, KCNK1, MSLN, SNX10, ARHGEF7, BLNK, PAH, GUSB, PPP2CA, TRIB3, CYP17A1,
MSH2, FKBP14, WNT10A, FYB1, PLOD3, RGCC, PLPP1, TNNI3, HOMER1, IL17RB, NFATC3, SLC1A4, APOD, ALDH1A3, MAFG, SMAD4, ARRDC3, MUC1, CRAT, SLPI, ITGB3, RET, ITGA7, IREB2, RARRES1,
PERP, RAD23A, RBBP8, ARF1, DLC1, MYO5A, MECOM, MPZL2, PJA2, CDCA8, RPL6, FGF9, BCAT1, COL6A3, RASD1, LIFR, ACO2, DNAJA1, C3, FGF1, HSPH1, GARS1, RPL7, HDAC5, MAP2K5,
BMP1, FSCN1, COL8A1, E2F7, TGFBR3, GDF10, RUNX3, IFI44, DDX17, PF4, MAP3K8, SULT1A1, AAMDC, ARHGAP21, CD40, JADE2, DDC, VPS13A, GAS2L3, SP100, HIPK3, H2BC12, WASL, KAT6B, DGAT1,
SHC1, BIK, NOTCH3, COL6A2, TGFB1I1, NASP, GPRC5A, SOX11, ZEB2, E2F3, ST3GAL5, FHL2, LEF1, TNFRSF11B, PRKAR2B, PDHB, CH25H, FZD7, IFI27, MAP3K7, DBF4, CCL8, NFIC, CITED4, DIAPH3,
FJX1, RHBDF1, EPSTI1, PLEKHA5, SOCS5, PLK2, CISH, DOCK5, HLA-B, QSOX1, RPS6KA5, LAPTM5, DUSP2, APEX1, ENPP2, RNF128, FXN, PIK3R2, NFE2, JCHAIN, SGO2, CIT, CUL4A, PTPRN2, ZEB1,
RORA, PIK3R3, IFNA1, COL4A2, BCL10, MGST3, NES, PROM1, ACSL3, CAPN1, PHF20, SYNGR3, PPP1R16B, GLDC, FZD2, CHAF1A, CCL1, FABP1, TLR2, SRGN, FOXN3, IFI35, TMTC2, CD58, CBX4,
DARS1, REV1, EML4, PKP4, ADAMTS4, MLLT3, RPS11, CDK9, SPRY1, PROS1, NREP, LCAT, MGP, OCLN, TP73, RAD51C, ENDOG, COL12A1, H2AC6, PPM1D, PDE4D, TYMP, DMD, PRDX3, ACOT1,
ISG15, WNT2, FTL, NMI, CHST15, ITM2B, ZFPM1, DUSP16, EHBP1, PTPRR, FGF7, FGA, TAF5, CDK10, TMEM117, STAR, FDPS, DPYD, RGS4, G3BP1, ADCY9, UBE3A, REV3L, ROR1, IRX3,
ELK3, DRAM1, TENT5C, RBM12, DUSP3, SERPINB5, PLS3, EIF4A1, DIO2, NCOR1, CST3, MYB, AFP, A2M, TRPV1, ADRB2, RFC4, IHH, SIK1, SOX2, TUBB2B, DGAT2, HOOK1, ARHGAP20, FAM171B,
ABTB2, CSF2RA, NPAS2, KLHL21, ACAD9, COX7A1, PTPRJ, ARHGAP5, LY6D, PGK1, PHLDA1, NPY, ANXA4, IDI1, TNFRSF12A, PPIF, RACK1, FUS, RHOB, CSRP2, SORT1, SMC2, TIA1, GCH1, PIMREG,
CDC42EP3, XRCC4, MIR34A, CD81, SPINT2, BCAT2, G2E3, AK2, PDE4DIP, SOX17, H1-0, TUBA4A, ALAS1, FOXF2, APC, FADS1, PCK2, LCP2, CREB3, ELF2, TCF19, TRAF2, NCOR2, FDXR, IDH3A,
CXCL11, USP2, HSPA6, CTBP2, KIF4A, LBR, CPNE8, NRN1, SELENOM, TUBA1A, ABCB4, CAPN2, TRAF3IP3, COQ8A, C1orf21, SERPINB1, FANCC, DHX15, MYOD1, BTF3, MMP11, CD34, NDUFB7, ABCA5, MRPL20,
SIRT3, FAM3C, KLF12, SLC25A13, IRF8, PTP4A2, SRPK2, TPP2, ACAA2, LPAR6, ANKRD44, GSTM5, CPT1B, ATP11A, DNMT3B, SERPINA3, GNB1, LMCD1, CLDN3, NR4A3, DUSP5, TFF1, S100A13, TRIM24, ZWILCH,
ANKRD10, MACF1, PAX8, GPR137B, ATXN1, CAMP, GNL3, TARS1, HINT1, PTPRE, RHOBTB1, PAK3, CUL3, S1PR3, STIL, ITGB5, POLB, ALDH7A1, ADORA2B, DKK1, PPP1R1B, TJP1, SYT5, SKA3, MOK,
FBXL5, PRUNE1, MPP1, DNAJA3, AIP, E2F4, S1PR5, YARS2, THBD, ACO1, MIF, MAL, VSNL1, NECTIN3, NEK6, CENPU, FNDC3B, XAF1, PAK2, NUP58, MAP3K14, ALOX15B, MALAT1, GNAI2, PTPRC,
BDKRB1, NR1I3, PKLR, RBP1, P4HB, IL6ST, JAG1, CPEB2, OIP5, DHX9, F13A1, AGPAT3, MYL2, NUDT1, ESM1, CYP11A1, RICTOR, WBP4, MRPL16, PITPNB, NDUFAF1, PKN2, RAB3C, ADAM17, LCK,
SFTPB, POSTN, C1QA, MMP12, CDC42, CEBPD, PSAT1, PTP4A1, MT-CO1, MT3, IL23A, INHBB, IL7R, ACBD3, NAV2, SLC38A4, MARCKSL1, TOPBP1, DPP4, KRIT1, LRP6, MCM8, MYBPH, MSRB3, KDM5A,
UVRAG, SLCO4C1, HLCS, WDR36, FAM43A, TMEM47, GBP3, HIPK2, AXL, DDX10, CGA, TACC3, S100G, TRIP13, ARG1, UGT1A7, AFG2A, NKX2-2, ATP1B1, CAVIN2, CDK5R1, LIMA1, SYNJ2, CLIP1, ORC1,
GATA1, RELN, HBP1, ALAS2, MGST2, NEDD4L, NR2F2, GMNN, TFPI, S1PR1, RUNX1, IFNGR1, MIR21, KRT19, FABP5, CXCR3, RIF1, TMEM37, NRCAM, ADARB1, F2RL1, SULF1, ECE1, AK4, PPP1R12A,
TRIB2, DPYSL3, DAXX, H4C16, SDCBP, SLCO3A1, CGREF1, PNPLA3, PNPLA2, CKMT2, NDE1, HDAC9, FUT4, COQ7, LILRB4, TRIM13, ABTB3, RANBP2, TNNC2, H1-8, PITPNM2, DHCR24, ACACB, ARHGDIA, XRCC6,
MRPS6, HNRNPA3, HCK, CREG1, ADCY7, FBXO30, DFFB, MMD, MMUT, ERCC6L, STX3, SLC5A6, LTBP1, TACSTD2, PPP1CA, ANXA3, TSPO, DAPL1, SSH1, NUDT12, RDH14, CEACAM5, MMP10, KLHL24, GHRL,
BEX1, CLMP, CBLL1, NTN4, ZC3H12A, IGSF9, P2RX5, LHFPL2, PTGES3, UFM1, POLK, EYA4, CDKAL1, MASTL, ECHDC2, MAD1L1, UBE2A, TMEM100, TMTC1, ANKRA2, SDCBP2, BCL11B, KLF9, HSF1, GCK,
PLA2G6, FANCG, HNRNPA1, GART, SKAP2, RIOK3, CTTN, COTL1, TNS3, CDKN2D, RANBP1, HSDL2, UBD, GPD1, NEFL, CEACAM1, ITGB4, IL15, UPP1, AGTR1, IFIT3, PSMB6, GNE, HNRNPU, PINK1,
TM7SF2, MAPK13, AK3, EIF3A, ETFA, POLA2, CD4, GZMA, GLI1, BUB3, HNRNPC, ARHGAP24, GNA11, PEX13, NUAK1, SEPTIN2, PARP9, DSTN, EMILIN2, NTRK2, HNF4A, PDE4B, ETS2, PDE5A, EXO1,
LPIN1, BMERB1, THSD4, PRR3, H6PD, PLD2, DSP, MEF2A, CADM1, ITGA3, GNA13, HSPB6, TNNC1, WNT4, VCL, C1QB, NDRG2, DNAJC3, IL2RA, PLIN2, RTN1, CRADD, MIR22HG, CLPX, NDUFB6,
SP4, LPGAT1, SLC39A11, QKI, TINAGL1, SEMA6D, NKX2-5, TLE3, PLEKHA2, GLIPR1, GCHFR, LY96, GPT2, CSNK1D, NNT, SOX18, ALOX12, SPSB1, CDC6, VEGFD, ATP2B4, HSPA4, AKAP12, SLC9A1, SLC31A1,
RPSA, DCT, NFKBIE, CCNC, ELL2, PBX1, ETFB, IRAK2, IFITM3, NEDD4, MEIS1, FCHSD2, INPP4B, SMYD3, WAS, MYL6, CEP57, UBE2K, TOMM70, CIITA, FABP6, SUV39H1, ASF1A, ZCCHC7, PTPRA,
SEMA4D, CITED2, NR1H3, FZD10, TMEM125, SLC25A17, FCHO2, NEUROG1, METTL21A, ATP5F1A, ACOX1, PER1, WT1, FOLR1, DHCR7, SORBS1, ERO1A, SERINC3, IL10RA, SLIT2, TOP2B, SLC39A10, IDE, HPGD, ZFAND2A,
ALDH6A1, IGFBP6, AOX1, GPC4, CD37, CENPH, RGL1, COBL, MPRIP, MLPH, FMOD, ACADM, SLC38A2, INCENP, ARL6IP5, ACAT2, CACNA1C, APLN, MVD, LSP1, RBPMS, BMPR2, RPS27L, SELL, HMGB1P1,
CCL11, HSP90AB1, FHOD3, NKAIN1, MGA, CFAP263, EHBP1L1, CD74, FCGR2B, MEX3C, SLC12A2, DENND3, MRPS33, AMOT, LGALS9, RASSF2, COL4A6, MEG3, MFSD2A, CDS1, BOK, SNRPD1, PPAN, DOCK9, NBN,
KCNN2, ARMCX3, GPAT3, PRDX5, RAMP2, BORA, GRPEL1, BSG, TSC22D2, SLC16A2, IFNAR2, CELF2, SMOC1, GDA, FAR1, ARID2, PALLD, TBC1D8, FH, TSPAN4, SRPK1, STAT2, CALCA, TKT, TCF4,
SLC1A3, MBP, ALPL, COX5A, SIRPA, CD8A, PYGM, TP53INP1, FOXQ1, PAK1, FAH, ZBTB20, MMP14, EPCAM, PTGDS, TUBB3, MSL3B, N4BP2L2, ZFHX4, SH3BGRL, RGS17, CSF3R, UQCRH, LZTFL1, FLI1,
CNN2, WNT3A, PIK3CB, CNR1, PDIA4, NPC2, NCAPG2, BAMBI, NOCT, PTGER1, CCT2, ATP6V1A, GAS1, LY6E, PLA2G2D, SCUBE2, DDX42, MED28, POU2AF1, HMGCS2, KLHL8, GNAS, HAUS8, SLC39A3, CFB,
BCL6, PIDD1, LMNB2, CTNND2, UQCRB, DLG4, NCF4, SEPTIN11, CKAP2L, FRMD6, CLIP4, SCAMP1, VASN, SEC63, FECH, ROCK2, MYLIP, PEX11A, PTPN6, ZFP36L2, ATP8B1, PNRC1, OXTR, CSRP3, CYP2S1,
FGFR2, CD83, NAT2, NR1H4, CD24, OLFML3, PSMC2, IFNB1, PTGER4, UCP1, FLRT2, GTF2H1, VAV2, PLD3, SF1, FGF12, TLN2, BMP5, TLE4, ZMYND8, BCKDHB, PAPOLA, USP7, MEIS2, FXR1,
BMPER, PKIA, POLR3K, LRPAP1, TBK1, EIF4EBP2, UPF3B, MAP3K4, TRIO, GPATCH4, ARTN, RMI2, MEGF6, COG6, PIM2, GOLGA8A, THEM4, MYOZ2, AQR, FBXL7, CLEC3B, KIFC1, GLO1, PTGIS, ADORA1,
IGFBP7, SLC7A2, PPL, ANKRD1, BACH1, MITF, CCN5, TPM3, PLCG1, SRP14, AIFM2, TMEM26, PTPN13, SKA1, IL18, CTCF, KCNK5, MATN2, CDCA7L, PIK3R5, APOA1, POLR1B, FNBP1L, EPHB2, TIMM9,
GFPT1, LACTB2, IL5, BCLAF1, TST, NTRK1, MED16, FAU, UBA3, SORCS2, UBR1, ZNF395, POLR1C, SBF2, COQ2, MYCT1, TRIM33, SNX25, FAM171A1, WBP1L, RPL29, TUBGCP3, USP4, PDXK, NPR3,
MYO1B, SHCBP1, EEF2K, BHMT, TGFBI, TUBA1C, SLC31A2, EFHD2, ARPP19, MAN2A1, DDX6, HLA-C, PITX2, SFXN2, AKT3, NDUFS4, PLEKHA6, SF3B1, CAVIN1, SELP, FKBP1A, TRADD, P2RX7, LUM, NINJ1,
SLC16A3, ISG20, TFF3, SESN2, ADAM19, RFC2, PPIC, EXT1, PRPH, PRRX1, ARHGEF2, CDC14B, SLIT3, VEGFB, PRPS1, RASSF4, TJP3, NDUFA3, FBXO9, RPL13A, PCLAF, OSBPL1A, SRF, PYCR1, CBFB,
PCCA, LAMA4, TSPAN7, TFF2, RAD18, NOX1, PAWR, XPC, CLK1, WIPI1, ANLN, IGF2R, PSMB8, EPHA2, PRIM1, COL5A2, KYNU, FBXO5, POLA1, AKAP9, PGF, CASP14, LPCAT2, VPS13C, SAP30,
TTC27, LRRN1, HLA-A, CD247, NADK2, HOXA4, MRPL15, SH2D4A, NLRP12, RAC3, CCBE1, RBM19, HAPLN2, VWCE, TSPAN6, ZMYM2, NOC3L, PER2, PC, NCOA3, MCAM, SULF2, PRKG1, PSMA2, MX1,
TRPC6, AKR1C3, PLAGL1, SLC6A9, SERPING1, ITGA2B, LY9, RPL32, CDC42BPA, EPHA1, MRPL12, CALCRL, DEK, PIAS1, ANK2, STEAP1, PRDM1, PSD3, PRICKLE1, UCK2, COXFA4L2, CXCL16, PRKCQ, FRMD4A, YPEL5,
BAG3, SLC22A3, PSMB9, PLTP, PVR, CDT1, CPE, SMOX, TUBB7P, MPHOSPH9, SPATA18, RIMS3, CDC5L, NSUN2, YME1L1, IKZF2, EIF1AY, NKG7, SNX4, PNPT1, MRPL1, SUMO2, APOLD1, FOXK2, HSPA12A,
PELI2, PHF19, RAB27B, SLC4A7, ITGB8, POLD4, CAV3, STARD4, RALA, CASK, GALM, ATP5MC3, CTPS1, INA, IKBKE, NEXN, COX7B, PNPLA8, TNIK, MAPKAPK2, TMSB10, SERPINF1, TALDO1, GNAI1, INSIG2,
ENO2, HTATIP2, ASCL1, CA3, FGFR4, PDLIM2, SLC6A8, ZMAT3, SRSF7, HTRA1, TDG, SHANK2, COX6C, CBX3, CUX1, FOXP2, PGM3, TPR, TEF, COX6B1, GABARAPL1, CYP39A1, MET, TCIRG1, RNF19A,
TEX30, RHOA, DNASE2, RAB38, BNC2, EPB41L3, HLA-DMB, FOXF1, WDR5, TAGLN3, TMCC3, ADRA1B, HOXB9, RBM38, MNT, LIPH, USP25, FAR2, IWS1, MRPL33, MGLL, PNPLA7, RNF144A, ARL8B, BCAN,
LIPE, RUSF1, ZNF462, C6orf62, CTSW, NIPAL1, SOS1, FGG, NEIL3, APOC2, SLC12A4, HILPDA, PTPN3, FZD5, CYP7B1, PPRC1, SARDH, UBE2H, LBH, CHGA, H1-10, TLR1, BST2, PHIP, NCAM1,
KIF1B, SLC22A5, UGT2B7, KCNA5, DLX2, SLC7A8, SPTLC2, IL2RG, CACNA1D, SQOR, ALDH4A1, DDX3X, ESCO2, RAPGEF5, SMIM14, EED, KAZALD1, NRARP, MRM3, HMOX2, KANK4, ERP29, THY1, OSBPL10, MIR200C,
ANKH, RPGR, COX11, MBTPS1, NDUFA9, MFAP5, LILRB3, PAX6, TMEM177, WTAP, OSGIN1, SUZ12, GAK, MYL11, DYNC2I2, UTP20, CD79A, MIA, ST6GALNAC5, NOS1, PSMB5, LYN, LRP1, ACOT2, SOCS1,
TAC1, PDGFC, TFAP2C, CLEC7A, CLCA1, ETV4, GNG11, MTHFD1L, RRAS, FGL1, GAS7, DTYMK, RECQL4, ETFDH, GSTA5, CYP24A1, S100A6, EHHADH, GH1, ENO3, SC5D, ALDOB, SULT1A2, SIDT2, VPS13D,
WNT1, RIN1, MT-ND6, GTF2H4, CTSA, TP63, USP36, SLC22A23, KLF1, KLHL5, TSPAN18, B4GALT5, ABCA12, CD80, MMP17, CD109, EYA2, ABCA3, CDC73, SPEG, TIMM8A, IGHM, CCT4, LMO2, RAB1A,
BYSL, DOP1B, SEPTIN6, H2AC18, SERTAD4, ATP5PB, FKBP8, ST6GALNAC4, GAS2L1, LSM6, OSBPL8, DENND4C, COL9A3, TWNK, ADIRF, SLC10A7, SLC9D1, NID2, PDP1, RNASEH2A, SIAH2, NANOG, CSF2RB, GULP1, HACL1,
TCF3, PLCE1, ATP2A1, HEPH, LMO7, RHOQ, CDH5, COX7C, CD48, SKIL, DKK3, NR1D2, NCOA1, PPIA, GAD1, FABP7, ELOVL6, ANPEP, CYP3A7, VMP1, NSD2, PPAT, ADAM8, ADAM9, GAB1,
FRZB, FXYD5, NABP1, MEOX2, VAT1, EIF4B, ZFP91, HDAC7, SAR1B, RHOJ, EMCN, RAB24, NDUFA6, MAPRE3, GUK1, DMTF1, ERBIN, RPL26, WDR3, PRPF40A, SPRR1B, RIPOR2, RBM15, ARHGAP10, NIN,
HSPA4L, VNN1, BLVRB, ALCAM, CHRM2, HDAC3, LAMP3, TRAF4, MFAP4, CAMKK2, PRIM2, FBLN2, CBLB, TCF7L2, TRAP1, MUC5AC, SDHA, MAFB, SLC1A5, SPTY2D1, PROSER2, ABCG4, CRTC3, UFL1, FOXJ2,
HEATR5A, RNFT2, SETD1B, MARCHF1, FASTKD1, GALK2, SDK1, CDK13, ASPHD1, VPS13B, ARL1, FGFR1OP2, CTTNBP2NL, CNKSR3, IRAG2, GNG4, TAF1, FAT4, EPHB3, ARHGEF28, NMB, CHD7, GRPEL2, SLC43A3, SHB,
SH3RF1, STRIP2, ELMO1, SRP9, PRPF38B, NUP37, MTF2, TGIF2, CA12, SFXN1, COL7A1, UQCRC2, FCGR2A, RPL10, TBX3, SLC2A5, UNC5B, SDS, IFIH1, FUT8, SP3, NF1, FIGNL1, CAPRIN1, RPS2,
LMNA, BRAF, ACTA1, THRA, CYP2B6, LRAT, PPIB, DSC2, CCL19, HNRNPK, FADS3, GREM1, CYGB, TWIST1, NET1, STEAP4, NRXN1, MPG, RPS3A, EPS8, SPRR1A, HBA1, DDIT4L, KDELR3, ITPR3,
DUSP8, STAT4, PRL, EHF, SPTBN2, NDUFB3, MND1, HS6ST2, NEIL1, FASTK, PLXNC1, CSTF2, SLC25A22, NUMB, HAX1, STEAP3, FAM110B, SURF1, B3GNT5, ALPK2, RAP2A, SOX13, RCL1, NETO2, SOX5,
GOLGA2, PMPCB, TANC1, PAK6, CUL5, PCBP2, ABHD11, DOK4, PANK3, EFNB3, C3AR1, NFKBIZ, STAT5A, SLC29A1, SPTBN1, ALOX5AP, CCN3, ACADS, CRIP1, NDUFS1, CDK7, NPC1, YWHAH, MKNK2, AQP7,
HSD17B12, KRT14, GSK3A, OGA, MAP4K4, CRIP2, TPM2, STK39, ATRX, ZNF618, TBC1D12, LDLRAD3, DND1, ALPK3, NCKAP5, MED8, DGKD, NBEA, RMND5B, INTS6L, ZNF608, TRIM31, RTTN, CTSK, RETN,
PCDH18, XIST, LIMS1, RXRB, S100A3, NDUFA1, WASF2, RPLP2, TRPC3, NUP54, ADA, TNRC6B, BICD1, CERT1, ACP5, PLEK2, ATF7IP, RNF144B, GNS, SKI, NIF3L1, EEA1, AHCTF1, COPB2, NCK1,
NKTR, MINPP1, ARPP21, TOR1A, SLC30A5, OSBPL3, SLMAP, PEX3, PHLDB2, PHTF2, SMPX, ACSL6, CRISPLD2, GRK5, MT1H, CDA, MBNL2, PABPC1, APLP2, PBK, TTR, AKR1B1, NID1, ALDH5A1, DKC1,
PGM1, KCNJ2, LIPG, CXADR, DMBT1, KIF22, ATF1, VWF, AQP9, SOX4, GCNT1, FKBP10, GLIPR2, GDI2, TMCC1, ZHX2, KCNJ16, NPEPPS, RAB7A, FBLIM1, PSCA, SLC30A7, CLEC11A, RAP2B, PLIN4,
DYRK1A, SEPTIN9, SLC25A19, IRF4, CD46, OXR1, BAZ2B, PLCB3, CREB3L3, CARMIL1, GPHN, SNU13, GDPD5, ULK1, KPNA1, MPP7, PI4K2B, CCR5, C4B, COX5B, YWHAQ, EMP3, MDH2, TAGLN2, CS,
PCDHA11, FES, TMEM88, RBM6, H2AC11, TMSB4Y, BIN3, TMEM87B, MRPL22, ADAT1, EFL1, NAA15, LILRB1, CCDC12, LENG8, METTL8, ZCCHC14, BTN2A2, ASB3, CYP2C19, LEPR, ABCC6, CPEB3, ADSS2, ACTN2,
FLRT3, PLLP, LRRN3, HSPB3, TCF21, PARG, REEP3, FAF1, STAG1, ZFR, RCN3, UBA7, GFI1, CORO1C, MFAP2, TFB1M, SEC23A, HEATR1, MADD, ZCCHC2, DVL1, NAIP, ABR, SAMD9L, BST1,
CD2AP, SLC23A2, HNRNPH1, LXN, ATP1B3, NME2, ALK, PDPK1, VDAC2, PLN, PRKCZ, S100A10, SLC19A1, PSMD12, ANP32A, H2AZ1, LCP1, TES, LAMC1, GLA, NFATC2, NIT1, CASP8AP2, AUTS2, KRT16,
NAV3, POLH, NDUFB8, TNFSF14, MYCBP, IL9, NR0B2, WIPF1, HR, NEBL, IFT88, SAMD4A, XRCC2, KLK6, PTGES2, MANEA, ATL2, NIPSNAP1, UBR2, GALNT7, CHTF18, CCRL2, EIF2AK4, P2RY6, CUL1,
SUOX, PHF11, KRT6B, SLC2A14, GMEB1, UBE2J2, SRRT, ENOX2, HHAT, UROS, SELENBP1, UTP18, BOLA3, RXRG, H2BC6, LSM14A, YIPF4, TRNP1, USP6NL, TRAPPC1, VTI1A, ZNF385B, XYLT1, MBD5, CCDC126,
SIM1, SPDL1, DST, VHL, EGLN1, TPO, SLC39A4, PDLIM7, IRF9, TAT, CCK, RAD21, ST8SIA2, FGF5, FNTA, TNNT1, SLA, PRTN3, SLC4A4, KDM2B, CDCA5, RNASET2, PKD2, AS3MT, TLCD1,
ANXA6, KIF14, GPRC5B, SLC27A1, NKD1, VCP, BMAL2, RFTN1, CROT, TNIP1, DSG2, TPD52, FOXA1, ROBO1, CYB5R1, CAMK4, MED13L, SUB1, ACP1, SYVN1, MARS1, GLI3, MKLN1, NDUFV1, RAB31,
ERBB3, ABCG1, CIDEC, GNAQ, GAS6, DYNLL1, H3-3B, PAFAH1B1, HSD17B10, ASPH, ANGPT2, MIR203A, SEPTIN5, NKX6-1, ENTPD3, AGGF1, RGS18, EPB41L4A-AS1, UTP25, MAFA, NMU, RMI1, KAT7, LARS2, TENT2,
CDX4, MTCH2, TIAL1, EOMES, ELP4, RAB27A, LSAMP, SLC38A1, EEPD1, CNBP, RFNG, TBX1, FAM20C, STK10, CSNK1G2, CSPG4, PIP4K2A, GEMIN4, ANGPTL7, MMP15, RPE, CLN8, WARS2, EPS15, XPO4,
HOXB5, CMSS1, TENM3, RBM5, ATP1B2, NEAT1, MN1, RAI2, PARP2, MUTYH, STK17A, COX7A2, IRF2, CSDE1, RAB11FIP5, ARHGAP4, HOXC4, ORC5, SH3D19, TNPO2, RPL7L1, PCCB, AP1G1, FAIM, KDM5D,
SLC5A1, CTSH, PLSCR1, EFEMP1, PA2G4, CEACAM19, FBXL9P, IL17A, SOCS2, PDK3, YWHAG, RBM24, MTUS1, OSM, BCL6B, LGALS3BP, EML2, TUBB4B, OAS2, MT-CYB, PODXL, LAMA1, NTHL1, PLCD1, JARID2,
ZMIZ1, SRRM2, INPP5A, MMP16, PAPSS1, ST8SIA4, SRPRB, PALM2AKAP2, GRIN1, GPR18, ABCC10, HLA-F, ORM2, CEP128, CTSV, FOXP1, TSPAN31, ITPRID2, LAMP2, PSMA1, SLC37A2, PPP2R3C, TOB1, CLDN8, COG3,
GTF2E2, POP1, CEACAM6, TRMU, KCTD20, TBC1D23, PALS1, PIKFYVE, TRIM47, AOPEP, KLRD1, SLC16A14, CEP63, PRTFDC1, MTFP1, GCNT3, ETHE1, ABCB6, SPRED2, TMED5, MYBBP1A, KPNA3, TRIM28, PCYT1A, SMTN,
NPTX2, COL15A1, ESPN, SFXN4, MEF2D, UQCRFS1, RNF13, NDUFS5, SRPRA, DOCK8, APBB2, ANKRD11, EPS8L2, GCAT, FAT1, CDCA2, GUCY1B1, BARD1, PDZK1, PAICS, CPS1, MYD88
